Organism: Canis lupus familiaris
Source: Gene Ontology annotations
Aspect: biological process
Evidence codes: IEA electronic annotation

Genes annotated directly (1):
- TWIST1 (twist family bHLH transcription factor 1): involved in, IEA

GO term: cranial suture morphogenesis
The process in which any suture between cranial bones is generated and organized.
Identifier: GO:0060363
Parent terms: is a craniofacial suture morphogenesis
